# CELSR2

Organism: Homo sapiens
Source: miEAA, NPInter mature

microRNAs (27):
hsa-miR-92a-2-5p, hsa-miR-4253, hsa-miR-3150a-3p, hsa-miR-4274, hsa-miR-3129-5p, hsa-miR-503-5p, hsa-miR-548f-3p, hsa-miR-548o-3p, hsa-miR-1323, hsa-miR-3192-5p, hsa-miR-138-2-3p, hsa-miR-3175, hsa-miR-3065-3p, hsa-miR-3202, hsa-miR-222-3p, hsa-miR-548g-3p, hsa-miR-548a-3p, hsa-miR-491-3p, hsa-miR-765, hsa-miR-199b-3p, hsa-miR-199a-3p, hsa-miR-1244, hsa-miR-661, hsa-miR-548e-3p, hsa-miR-744-3p,
hsa-miR-3120-3p, hsa-miR-4330
